GO term: ribonuclease T2 activity
Species: Escherichia coli K-12
Database: Gene Ontology annotations
Description: Catalysis of the reaction: a ribonucleotidyl-ribonucleotide-RNA + H2O = a 3'-end 3'-phospho-ribonucleotide-RNA + a 5'-end dephospho-ribonucleoside-RNA + H+. This reaction is a two-stage endonucleolytic cleavage to nucleoside 3'-phosphates and 3'-phosphooligonucleotides with 2',3'-cyclic phosphate intermediates.
Identifier: GO:0033897
Synonyms: acid ribonuclease activity; acid RNase activity; base-non-specific ribonuclease activity; Escherichia coli ribonuclease I' ribonuclease PP2 activity; non-base specific ribonuclease activity; nonbase-specific RNase activity
Parent terms: is a RNA endonuclease activity; is a phosphorus-oxygen lyase activity
Aspect: molecular function
Evidence codes: IEA electronic annotation

Genes annotated directly (1):
- rna (RNase I): enables, IEA
